Organism: Xenopus laevis
Source: Alliance of Genome Resources disease annotations
Evidence codes: IEA electronic annotation

Associated genes (2):
- pmp22.S (peripheral myelin protein 22 S homeolog): implicated via orthology, IEA based on PMP22 (Hsa)
- pmp22.L (peripheral myelin protein 22 L homeolog): implicated via orthology, IEA based on PMP22 (Hsa)

Disease: Charcot-Marie-Tooth disease type 1E
A Charcot-Marie-Tooth disease type 1 that has material basis in autosomal dominant mutation in the peripheral myelin protein-22 gene (PMP22).
Identifier: DOID:0110153
Synonyms: Charcot-Marie-Tooth disease and deafness; Charcot-Marie-Tooth disease-deafness; Charcot-Marie-Tooth disease, demyelinating type 1E; Charcot-Marie-Tooth neuropathy and deafness, autosomal dominant; CMT1E; deafness with Charcot-Marie-Tooth disease
Parent terms: is a Charcot-Marie-Tooth disease type 1; is a autosomal dominant disease; is a sensorineural hearing loss
